# hsa-miR-143-5p

Organism: Homo sapiens
Source: DIANA-TarBase v9

Targets supported by HITS-CLIP (605):
AAK1, ABCC4, ABR, ACLY, ACOT8, ACSL3, ACSL4, ACSL5, ACTN2, ACTN4, ACTR3, ADCY6, ADCYAP1R1, ADNP, ADORA1, AGO3, AGRN, AGT, AKAP6, ALG12, ANK1, ANKRD11, ANKRD54, ANTXR1, ANXA11,
AP2M1, APBA2, APEX1, APLP1, APOD, APP, ARCN1, ARFGEF3, ARHGAP26, ARHGAP31, ARHGEF7, ARID4B, ARID5B, ARL8B, ARPC1A, ASH1L, ASXL3, ATG13, ATM, ATMIN, ATP11B, ATP2B1, ATP6AP2, ATP6V0D1, ATP6V1H,
ATP8A1, ATR, ATRN, ATRX, ATXN7L3B, AVL9, AXL, B4GALT4, BICD2, BIRC3, BSN, BTBD1, CAB39, CAMKK1, CAMSAP2, CBLL1, CCDC30, CCDC82, CCN2, CCT8, CDC42BPB, CDCA8, CDH1, CDH13, CDH8,
CDK11A, CDK19, CDS2, CEBPD, CELF5, CELSR3, CEP170B, CEP89, CFAP221, CHGB, CHMP1B, CHPF, CHST3, CIT, CLASP1, CLSTN2, CLTC, CLUH, CMTR1, CNN1, CNOT6L, CNOT8, CNTN1, CNTN2, CNTNAP2,
CNTNAP5, COL3A1, COPG1, COPG2, COXFA4, CP, CPEB2, CREM, CRY2, CSMD1, CSMD2, CSRNP3, CTBP1, CTCF, CTNNA1, CTNND2, CTSZ, CTTNBP2, CYLD, DAPK1, DCBLD2, DCTN1, DCTN2, DDR1, DDX1,
DDX3Y, DDX42, DEPDC5, DGKB, DHRS11, DHX32, DIAPH1, DIP2B, DMXL1, DNAAF5, DNAJA3, DNAJC7, DNER, DNM1, DOCK1, DOCK11, DOCK5, DOK6, DPY19L4, DPYSL5, DRAM2, DSCAML1, DUSP19, DYNC1H1, E2F3,
EIF2A, EIF3B, EIF4G2, EIF4G3, EIPR1, ELOVL1, EMC2, ENPP2, ENSG00000198211, ENSG00000258790, ENSG00000264324, ENSG00000276418, ENSG00000284292, ENSG00000285897, ENSG00000290315, EPAS1, EPB41L3, EPC1, EPHA4, ERBIN, ERC1, ERP44, ETNK1, ETV1, EWSR1,
EXOC1, FADS2, FAM120A, FAM8A1, FBLL1, FBXL19, FBXL20, FBXO11, FLNC, FLRT3, FLT1, FNDC3B, FOCAD, FOXP2, FSD1L, FSTL5, FXYD7, G2E3, GAA, GABBR2, GABPA, GABRA1, GABRB2, GARS1, GGNBP2,
GLB1L, GLUL, GMEB1, GNL3L, GNPTG, GPBP1L1, GPC6, GPI, GPM6B, GPS1, GSR, GTF3C1, GUCY1A2, HDAC4, HDAC6, HMGA2, HNRNPDL, HSP90AA1, HSPA4, HSPD1, HTR1E, HUWE1, ICAM5, ICE1, IFIT1,
IFT172, IGFBP4, INIP, INTS6L, IPO5, IPO8, IRF2BP2, IRF2BPL, IRS1, ITGAV, ITPR3, IVNS1ABP, JKAMP, KALRN, KBTBD7, KCNA1, KCND3, KCNH5, KCNMA1, KCTD16, KDM6A, KHNYN, KIAA0319, KIDINS220, KIF11,
KIF21A, KIF26B, KIFAP3, KIFBP, KPNA3, KPNA5, LAMP5, LAMTOR3, LANCL2, LIG4, LIMS1, LINGO2, LMBRD2, LMO4, LNPEP, LOXL2, LRFN1, LRP1, LRP12, LRP1B, LRRC17, LRRC7, LRRC8A, LRTM2, MADD,
MAGED1, MAGED2, MAN2A2, MAP2, MAP3K11, MAP4, MAP4K4, MAPK1, MAPK4, MAPK9, MAPRE2, MATCAP2, MCF2L2, MCL1, ME2, MECOM, MED1, MET, MGA, MICAL3, MICU1, MIGA1, MINDY2, MLC1, MMP2,
MPHOSPH8, MREG, MRPS28, MRTFB, MSANTD3-TMEFF1, MTCL2, MTF2, MTMR12, MTMR6, MTPN, MTURN, MXI1, MXRA7, MYCBP2, MYH10, MYH7, MYH9, MYL3, MYO10, MYT1L, NACA2, NAPA, NBEA, NBPF3, NCBP3,
NCOA7, NDRG1, NDRG2, NDUFB10, NDUFV2, NEFM, NELL1, NEMF, NFE2L1, NMT2, NOTCH3, NPC1, NPTN, NRGN, NRP1, NRP2, NRXN2, NRXN3, NT5DC2, NT5E, NTRK3, NUAK1, NUDT5, OGA, OPTN,
ORMDL1, PAG1, PAIP2, PALM2AKAP2, PC, PCDH17, PCDHGA1, PCDHGA10, PCDHGA11, PCDHGA12, PCDHGA2, PCDHGA3, PCDHGA4, PCDHGA5, PCDHGA6, PCDHGA7, PCDHGA8, PCDHGA9, PCDHGB1, PCDHGB2, PCDHGB3, PCDHGB4, PCDHGB5, PCDHGB6, PCDHGB7,
PCDHGC3, PCDHGC4, PCDHGC5, PCM1, PCMT1, PDHB, PDK1, PDLIM5, PDS5B, PER2, PEX5L, PFN2, PGK1, PGM1, PHF20, PHF3, PIANP, PICALM, PIGU, PIP4K2B, PLAT, PLCL1, PLEKHA2, PLEKHB2, PLIN3,
PLK4, PLOD3, POGLUT1, POGZ, POLR2B, POLR2I, POM121C, PPARGC1B, PPFIA1, PPID, PPP4C, PPP6C, PREX1, PRKCG, PRKDC, PRNP, PRORP, PRPF40A, PSD2, PSMB2, PSMD5, PTBP2, PTPN13, PTPRK, PURG,
PYGO1, QRICH1, RAB14, RAB3A, RAB3GAP1, RABL6, RACGAP1, RAPGEF2, RASGRF1, RASIP1, RB1CC1, RBFOX1, RDH11, REPS1, REV1, RICTOR, RNF11, RNF213, RNF214, ROBO2, ROCK2, RORB, RPA2, RPH3A, RPL11,
RPN2, RPRM, RUNX1T1, RWDD2B, RXRB, RYR2, SARS1, SATB2, SCAF11, SEC24C, SEMA4G, SERINC3, SESN3, SETX, SEZ6L, SFT2D3, SH3GLB1, SHE, SLC17A5, SLC17A6, SLC1A2, SLC25A25, SLC25A40, SLC29A4, SLC35G2,
SLC35H1, SLC38A2, SLC4A7, SLC66A2, SLC71A2, SLC7A5, SLC8A1, SLITRK1, SLITRK3, SLMAP, SMAD4, SNAP91, SOCS7, SON, SOS1, SPAG9, SPARC, SPEN, SPIN1, SPRYD3, SPTAN1, SRGAP1, SRM, SRRM2, SSTR4,
ST3GAL2, ST8SIA4, STAC2, STAM, STAT3, STT3B, STXBP1, SUCO, SUPT4H1, SV2A, SVOP, SYNE1, SYP, SYT1, SYT13, SYT4, TAX1BP1, TBCC, TENM1, TENM3, TF, TFDP1, TGFBR2, TGM2, THBS1,
THSD7A, TIMM23B-AGAP6, TIMM8A, TJP1, TM2D3, TM9SF2, TMEFF1, TMEM121B, TMEM128, TMEM237, TMPO, TNR, TNRC18, TOMM70, TPM4, TPMT, TRAF7, TRAPPC2L, TRIM23, TRIM72, TRIT1, TRMT2B, TRPM3, TSLIG3B, TSR1,
TSR2, TTC17, TUBB4B, TXNRD1, U2SURP, UBA3, UBAP2L, UBE2G1, UBE2Q1, UBE2QL1, UBE2T, UBQLN1, UBQLN2, UBR3, UBR5, UBR7, UBXN6, UNC5A, UNC79, UPF3B, USP2, USP22, USP31, USP8, UTP14C,
VAPA, VARS2, VKORC1L1, VMP1, VPS13B, VPS35, VPS4B, VSNL1, VSTM2A, WDR6, WIZ, WSB1, XPO7, XRCC5, XTBD1, YIPF4, YLPM1, ZBTB1, ZC3H13, ZC3H4, ZFHX3, ZFYVE26, ZKSCAN1, ZMYND8, ZNF326,
ZNF609, ZNF655, ZNHIT1, ZRANB1, ZSCAN29
